# 1D-myo-inositol hexakisphosphate biosynthesis II (mammalian)

Organism: Mus musculus
Source: MouseCyc, ConsensusPathDB

Genes (6):
Ippk, Itpka, Itpk1, Inpp5j, Itpkc, Itpkb
